microRNA set: Mitoxantrone
Species: Homo sapiens
Database: miEAA, SM2miR mature

microRNAs (2):
- hsa-miR-1291
- hsa-miR-323a-3p
